# Severe [Duchenne] muscular dystrophy

Organism: Homo sapiens
Source: Enrichr library DisGeNET
Set type: genes associated with a disease
Resource: https://www.disgenet.org

Genes (15):
- ANO5 (anoctamin 5)
- CAPN3 (calpain 3)
- CAV3 (caveolin 3)
- DAG1 (dystroglycan 1)
- DMD (dystrophin)
- DYSF (dysferlin)
- FKRP (fukutin related protein)
- SGCA (sarcoglycan alpha)
- SGCB (sarcoglycan beta)
- SGCD (sarcoglycan delta)
- SGCG (sarcoglycan gamma)
- TCAP (titin-cap)
- TRIM32 (tripartite motif containing 32)
- TTN (titin)
- ZMPSTE24 (zinc metallopeptidase STE24)
